Set: endoderm formation (GO:0001706)
Species: Drosophila melanogaster
Database: FlyEnrichr library GO Biological Process GeneRIF
Set type: genes linked to the term through PubMed papers that mention both

Genes (9):
pyr, drm, ths, 192347, dve, Tre1, N, tll, LanB2
